Organism: Rattus norvegicus
Source: Gene Ontology annotations
Aspect: cellular component
Evidence codes: ISO sequence orthology

Genes annotated directly: part of, ISO (4):
- Il13ra1
- Il4r
- Il2rg
- Il4 (interleukin 4)

GO term: interleukin-4 receptor complex
A protein complex that binds interleukin-4 (IL-4) and consists of an alpha chain that binds IL-4 with high affinity and a gamma common chain that also forms part of the interleukin-2 receptor.
Identifier: GO:0016516
Synonyms: IL-4 receptor complex
Parent terms: is a plasma membrane signaling receptor complex
